# GO0032713 negative regulation of interleukin 4 production

Organism: Homo sapiens
Source: miEAA, miRWalk GO mature

microRNAs (13):
- hsa-miR-122-5p
- hsa-miR-15b-5p
- hsa-miR-192-5p
- hsa-miR-193b-3p
- hsa-miR-196a-5p
- hsa-miR-215-5p
- hsa-miR-221-3p
- hsa-miR-30a-5p
- hsa-mir-31
- hsa-miR-31-5p
- hsa-miR-34a-5p
- hsa-miR-373-3p
- hsa-miR-378a-3p
